Set: Majeed syndrome
Species: Homo sapiens
Database: Enrichr library Rare Diseases AutoRIF ARCHS4 Predictions
Set type: genes associated with a disease
Resource: https://amp.pharm.mssm.edu/geneshot/

Genes (200):
NCF1B, NCF4, FCN1, CEBPB, TBXAS1, NLRC4, CASP4, LILRB4, PPP1R18, OGFR, FCGR2C, FGR, SBNO2, CCR1, HLA-A, LAPTM5, RNF19B, RASSF5, IGSF6, SIGLEC5, AC018755.18, CFP, ITGAM, PLBD1, PIK3AP1,
WIPF1, LCP2, VASP, TRIM25, MOB3C, ADAM8, TOM1, TYMP, VSIR, CSF2RB, AP5B1, LGALS9, HLA-E, P2RY13, IFNGR2, MAN2B1, NINJ1, IL6R, ARRB2, GLT1D1, SIRPA, SLC11A1, MGAT1, CD68, RNF149,
MNDA, HK3, GNAI2, FCGRT, CYTH4, GPR84, DPEP2, HCLS1, TLR1, TNFRSF1B, TMEM127, PFKFB3, SMAP2, GPSM3, PIK3R5, SIRPB2, RHOG, NFAM1, CTSS, SIGLEC9, APOBEC3A, TAP1, NBEAL2, NPL, LILRB1,
SIGLEC1, STX11, ITGAX, THEMIS2, OSCAR, SPI1, CYBB, EHBP1L1, CXCR2, TLR8, ADGRE1, ACSL1, LILRA2, CD300LB, GBP2, ALOX5, TNFRSF10C, SLC43A2, ARHGAP27, CASP5, FPR2, ABTB1, SIRPB1, EMILIN2, TNFAIP2,
CPPED1, TNIP1, OGFRL1, RPS6KA1, TREM1, MYO1F, NAMPT, GLIPR2, GMIP, RASGRP4, LITAF, PTPRE, ADGRE2, UNC93B1, GRN, VNN2, NFKB2, ADA2, CLEC4E, CLEC7A, CEACAM3, MXD1, STXBP2, TNFRSF14, ARHGAP30,
PTAFR, PRKCD, IL10RA, LILRB3, CXCR1, C5AR1, LILRA1, AMPD3, FMNL1, AQP9, PLCB2, NOD2, BCL3, BCL6, MYO9B, TCIRG1, LCP1, HCAR2, NCF1C, LILRA5, CCR5, LILRA6, MPEG1, NCF1, PPM1M,
ADGRG3, EVI2B, EHD1, ARAP1, HRH2, SECTM1, EFHD2, LRRC25, FGL2, STAT6, FPR1, RIN3, SLC15A3, PILRA, MX2, ZC3H12A, IRF1, STK40, ELL, VAV1, APOL6, PLAUR, LYN, LSP1, APBB1IP,
SQOR, AOAH, MYD88, ADGRE5, PLEKHO2, ELF4, FCER1G, IL17RA, HLA-B, ZDHHC18, DDX60L, TLR4, NADK, WAS, CD4, APOBR, LILRB2, TLR2, TYROBP, SIGLEC14, HCK, NCF2, DOK3, CHST15, SOD2
